# Thanatophoric dysplasia type 2

Organism: Homo sapiens
Source: Orphanet rare diseases and associated genes

A form of thanatophoric dysplasia characterized by prenatal onset of micromelia with straight femurs, platyspondyly, narrow thorax, and cloverleaf skull with increased risk of hydrocephalus and neurological complications. Fetal MRI can identify temporal lobe abnormalities and a narrow foramen magnum. Postnatally, distinctive facial features include macrocephaly, frontal bossing, midface hypoplasia, low nasal bridge, large anterior fontanel, and proptosis. Neonates usually die shortly after birth due to respiratory insufficiency and/or spinal cord/brain stem compression.

Associated genes (1):
- FGFR3 (fibroblast growth factor receptor 3): disease-causing germline mutation(s), PMID:20301540

Identifier: ORPHA:93274
Parent terms: is a Thanatophoric dysplasia
